# Japanese encephalitis virus non-structural protein NS3

Organism: Homo sapiens
Source: Enrichr library Virus-Host PPI P-HIPSTer 2020
Set type: human proteins that interact, or are predicted to interact, with a virus or viral protein
Resource: http://phipster.org/

Genes (43):
PAICS, WFIKKN2, AP2A1, STAT1, COL7A1, STAT3, SUMO2, WFIKKN1, BRCA1, AMBP, SQSTM1, YWHAQ, YWHAZ, TFPI2, GRB2, SFN, NPM1, SPINT1, YWHAE, COL28A1, SPINT3, APLP2, EPPIN, YWHAG, YWHAH,
NCK1, TFPI, YWHAB, EP300, WFDC8, FN1, CSNK2A1, ELAVL1, SPINT2, SPINT4, VCP, PAPLN, COL6A3, RAD23B, PFAS, APP, UBC, SRC
